Organism: Escherichia coli K-12 MG1655
Source: iModulonDB, dataset precise1k
Method: independent component analysis of an RNA expression compendium
Expression variance explained: 0.20%

Member genes:
- yagG (b0270): putative D-xylonate transporter YagG [Carbohydrate transport and metabolism]
- yagH (b0271): CP4-6 prophage; putative xylosidase/arabinosidase [Carbohydrate transport and metabolism]
- glrR (b2554): DNA-binding transcriptional activator GlrR [Transcription]
- ubiK (b3042): ubiquinone biosynthesis accessory factor UbiK [Function unknown]
- yiaA (b3562): conserved inner membrane protein YiaA [Function unknown]
- yiaB (b3563): conserved inner membrane protein YiaB [Function unknown]
- xylB (b3564): xylulokinase [Nucleotide transport and metabolism]
- xylA (b3565): xylose isomerase [Carbohydrate transport and metabolism]
- xylF (b3566): xylose ABC transporter periplasmic binding protein [Carbohydrate transport and metabolism]
- xylG (b3567): xylose ABC transporter ATP binding subunit [Carbohydrate transport and metabolism]
- xylH (b3568): xylose ABC transporter membrane subunit [Carbohydrate transport and metabolism]
- xylR (b3569): DNA-binding transcriptional dual regulator XylR [Transcription]
- yicI (b3656): alpha-D-xyloside xylohydrolase [Carbohydrate transport and metabolism]
- yicJ (b3657): putative xyloside transporter YicJ [Carbohydrate transport and metabolism]
- xylE (b4031): D-xylose:H(+) symporter [Amino acid transport and metabolism]

iModulon: Xylose iModulon
Regulator: Crp and XylR
Function: d-Xylose transport and catabolism
Category: Uncharacterized
Overlap with the known regulon: precision 47%, recall 88%
